Organism: Mus musculus
Source: miEAA, miRTarBase mature

microRNAs (2):
mmu-let-7b-5p, mmu-miR-541-5p

microRNA set: Rnf5
